Organism: Homo sapiens
Source: DisGeNET, all sources
Class: Neoplastic Process

Score 0.3 or more (13):
- TNFRSF8 (TNF receptor superfamily member 8)
- GATA3 (GATA binding protein 3)
- NFKBIA (NFKB inhibitor alpha)
- CFLAR (CASP8 and FADD like apoptosis regulator)
- GSTP1 (glutathione S-transferase pi 1)
- UGT1A1 (UDP glucuronosyltransferase family 1 member A1)
- CSF3 (colony stimulating factor 3)
- PTPN1 (protein tyrosine phosphatase non-receptor type 1)
- REL (REL proto-oncogene, NF-kB subunit)
- KLHDC8B (kelch domain containing 8B)
- IFNA2 (interferon alpha 2)
- PVT1 (Pvt1 oncogene)
- MTHFD2 (methylenetetrahydrofolate dehydrogenase (NADP+ dependent) 2, methenyltetrahydrofolate cyclohydrolase)

Score 0.1 to 0.3 (5):
- TNF (tumor necrosis factor)
- TP53 (tumor protein p53)
- PDLIM7 (PDZ and LIM domain 7)
- SMUG1 (single-strand-selective monofunctional uracil-DNA glycosylase 1)
- CD274 (CD274 molecule)

Score below 0.1, mostly text-mined (381):
IL13, JAK2, RTEL1, PDCD1, CCL17, BCL2, IL6, SOAT1, IL10, AKT1, GSTT1, IL2, MDM2, STAT6, ALK, ATM, BCR, CD19, MS4A1, HLA-A, IL4, PAX5, HPGDS, IGK, KRT20,
MIR155, FAS, BCL6, PRDM1, CDKN1A, FUT4, GSTM1, HLA-DRB1, IFNG, IGH, IRF4, MSX1, MYC, NFKB1, ABCB1, PIK3CA, PIK3CB, PIK3CD, PIK3CG, PTPRC, SCT, CCL22, STAT3, SOCS1, ZHX2,
TBC1D9, MIR155HG, XIAP, BLMH, BMI1, DDR1, CALCR, CALR, CD27, TNFSF8, CD34, CD70, CD79B, CCR4, CCR5, CTLA4, ETS1, FCGR3A, FOXO1, GRM5, HLA-DPB1, IL3RA, IL12B, TNFRSF9, CXCL10,
KDR, LGALS1, MGMT, MRC1, MT-CO2, MYD88, NFKB2, NOTCH1, OTX2, PIM1, POU2AF1, MAPK3, PSMB9, PTGS2, SDC1, CXCL12, SLC6A8, TNFAIP3, VDR, CD163, HDAC9, CHEK2, NINL, DICER1, PRAME,
PART1, AGO2, AICDA, HDAC11, GLIS2, SLCO6A1, GSTK1, MTCO2P12, ACTB, ADAM10, ALOX15, BIRC3, BIRC5, ARHGDIB, RHOH, ARR3, ATR, TNFRSF17, BRAF, BTK, SERPING1, CASR, CBFA2T3, CD28, CD38,
CD40, CD58, CD63, CD68, CDC25C, CDK4, CDKN2A, CHEK1, FOXN3, CCR3, CCR7, CNR1, CR2, CSF1, CCN2, CTNNB1, CXADR, CYP2C9, DCC, ACE, DECR1, DPP4, ATN1, E2F3, E2F6,
EBF1, EGR1, ELF3, EPHA3, EPO, ERBB2, ESR2, FCER2, FCGR3B, FGF2, FGFR2, FHIT, FKBP4, FOXC1, FOXD1, MTOR, GEM, GFER, GH1, CXCR3, GRM1, GSTA1, GTF2H4, HARS1, HBB,
HTT, HDAC1, HFE, MNX1, HLA-DOA, HLA-DQB1, HLA-G, HLX, HOXB9, HTC2, ICAM1, IGF1, IGL, IL3, IL4R, IL5, IL7, IL10RA, IL13RA2, IL17A, IRF5, ISL1, ITGAL, JAK1, KIR2DS1,
KIR3DL1, KIR3DL2, KIR3DS1, KIT, STMN1, LGALS9, SH2D1A, MAL, MC1R, MEFV, MET, CD99, MKI67, MLH1, MMP9, MTX1, NBN, SEPTIN2, NFKBIE, NKX2-2, NPAT, NPM1, OPCML, SERPINE1, SERPINA5,
PIK3R1, PML, PMP22, POU2F2, PPP1R1A, PRKAR1A, MAPK7, PRSS3, PTPN2, PTPN11, RANGAP1, RAP1A, RELB, RING1, BRD2, SATB1, CCL3, CCL4, CCL5, CCL8, CCL11, SELL, SRSF5, SIX1, SLC22A2,
SLN, SNAP25, SOX1, SPG7, SPI1, SPIB, SSX1, SSX2, STAT1, STAT5A, STAT5B, MAP3K7, TCF3, TRBV20OR9-2, TRG, TRGC1, TERT, TGFB1, TGFBR2, TLR4, TNFRSF1B, TP73, TRAF1, TRAF3, TNFSF4,
TNFRSF4, UCP1, VEGFC, WNT5A, XBP1, XPO1, XRCC1, ZAP70, ALMS1, CXCR4, CDR3, PDE5A, TNFSF13, PROM1, ARHGEF7, MCM3AP, MBD2, HGS, DEDD, MSC, CD83, CCL4L2, RGS6, IKBKE, HERPUD1,
DLEC1, NR1I3, HDAC6, BCL2L11, RASGRP1, NAMPT, TRIM13, HCG9, GLRX3, ANP32B, TNFSF13B, SLC27A4, UBE2C, PSIP1, RASSF1, ZHX1, KLRK1, HABP4, KDM4C, KDM6B, ACSBG1, RYBP, DAPK2, CADM1, PRDX5,
POT1, FOXP1, B3GAT1, RABGEF1, ASCC1, MBTPS2, ISYNA1, SIRT6, TRIM33, TLR9, TERF2IP, BATF3, NLRP2, XPO5, MIB1, MRTFA, HAMP, CXCL16, RAPH1, MORC4, PDCD1LG2, CYB5B, FCRL4, HDAC10, UQCC2,
HAVCR2, TSLP, CHRDL1, NAPRT, DRAM2, RBM45, MARCHF10, CYP4Z1, TIGIT, COPD, IL31, CCL4L1, MIR124-1, MIR150, MIR17, MIR21, MIR24-1, MIR27A, MIR9-1, MIR9-2, MIR9-3, TARP, CXADRP1, SSX2B, MICA,
KLRC4-KLRK1, COMMD3-BMI1, PCAT2, LINC02605, H3P42, H3P40

Disease: Adult Hodgkin Lymphoma
UMLS: C0220597
